Panel: Intellectual disability syndromic and non-syndromic (part 9 of 10)
Species: Homo sapiens
Database: PanelApp Australia gene panels (green: diagnostic grade; amber: borderline; red: low evidence)
Description: This panel was created by merging the ID panels used by Genetic Health Queensland and by the Victorian Clinical Genetics Services. Discrepant gene classifications reviewed and resolved by Chirag Patel and Zornitza Stark. This is a consensus panel used by VCGS, GHQ and RMH. This panel has been compared against the Genomics England PanelApp Intellectual Disability panel, and all discrepancies have been resolved, with reciprocal reviews provided to Genomics England, 11/3/2020.
Parent terms: is a Neurology and neurodevelopmental disorders

Genes on the panel, continued:
- CSNK1G1: amber, (monoallelic; Neurodevelopmental disorder, MONDO:0700092, CSNK1G-related) PMID:33009664
- FARS2: green, (biallelic; Combined oxidative phosphorylation deficiency 14, MIM#614946) PMID:22499341 PMID:22833457
- PLOD3: amber, (biallelic; Lysyl hydroxylase 3 deficiency, MIM#612394) PMID:18834968 PMID:31129566
- MFN2: red, (both monoallelic and biallelic; Charcot-Marie-Tooth disease, axonal, type 2A2A, OMIM #609260; Charcot-Marie-Tooth disease, axonal, type 2A2B, OMIM #617087)
- TMEM231: amber, (biallelic; Joubert syndrome 20, OMIM #614970; Meckel syndrome 11, OMIM #615397)
- DNM1: green, (both monoallelic and biallelic; Developmental and epileptic encephalopathy 31A, autosomal dominant, MIM# 616346; Developmental and epileptic encephalopathy 31B, autosomal recessive, MIM# 62035) PMID:25262651 PMID:27066543
- SH3TC2: red, (biallelic; Charcot-Marie-Tooth disease, type 4C, MIM#601596)
- TPR: red, (biallelic; Intellectual developmental disorder, autosomal recessive 79, MIM# 620393) PMID:34494102
- LYST: amber, (biallelic; Chediak-Higashi syndrome, MIM#214500)
- POLR3A: green, (biallelic; POLR3A-related disorder MONDO:0700276)
- SNX27: green, (biallelic; Damseh-Danson neurodevelopmental disorder, MIM# 621591) PMID:25894286 PMID:31721175
- TSPAN7: amber, (x-linked; Intellectual developmental disorder, X-linked 58, MIM #300210, MONDO:0010266) PMID:10449641 PMID:12070254
- SNAP25: green, (monoallelic; ?Myasthenic syndrome, congenital, 18; OMIM #616330) PMID:29100083
- MRAP: red, (biallelic; Glucocorticoid deficiency 2; OMIM #607398)
- TTR: red, (monoallelic; Amyloidosis, hereditary, transthyretin-related, OMIM #105210; Carpal tunnel syndrome, familial)
- ARPC4: green, (monoallelic; Developmental delay, language impairment, and ocular abnormalities, MIM# 620141) PMID:35047857
- SOBP (sine oculis binding protein homolog): red, (biallelic; Impaired intellectual development, anterior maxillary protrusion, and strabismus, MIM# 613671) PMID:21035105
- TUBGCP2: green, (biallelic; Lissencephaly; pachygyria) PMID:31630790
- YAP1: amber, (monoallelic; Coloboma, ocular, with or without hearing impairment, cleft lip/palate, and/or mental retardation OMIM #120433) PMID:24462371
- NOVA2: green, (monoallelic; Intellectual disability; autism) PMID:32197073
- TRPM7: green, (monoallelic; Familial primary hypomagnesaemia, MONDO:0018100, TRPM7-related) PMID:35561741 PMID:35712613
- DHX37: green, (biallelic; Neurodevelopmental disorder with brain anomalies and with or without vertebral or cardiac anomalies, MIM#618731) PMID:31256877
- TRHR: red, (biallelic; Hypothyroidism, congenital, nongoitrous, 7; OMIM #618573)
- NTRK2: green, (monoallelic; Obesity, hyperphagia, and developmental delay, MIM# 613886) PMID:15494731 PMID:27884935
- UBA5: green, (biallelic; Epileptic encephalopathy, early infantile, 44 (MIM#617132)) PMID:33811063
- PEX3: green, (biallelic; Peroxisome biogenesis disorder 10A (Zellweger), MIM# 614882; Peroxisome biogenesis disorder 10B , MIM# 617370) PMID:10942428 PMID:10958759
- GCK: red, (both monoallelic and biallelic; Diabetes mellitus, permanent neonatal	606176)
- RSPRY1: green, (biallelic; Spondyloepimetaphyseal dysplasia, Faden-Alkuraya type, MIM# 616723) PMID:26365341 PMID:30063090
- MED12L: green, (monoallelic; Neurodevelopmental disorder, MONDO:0700092, MED12L-related; Intellectual disability) PMID:31155615
- MCM6: green, (monoallelic; Neurodevelopmental disorder, MONDO:0700092, MCM6-related)
- KPTN (kaptin, actin binding protein): green, (biallelic; Mental retardation, autosomal recessive 41 (MIM#615637)) PMID:24239382 PMID:32358097
- IQSEC2: green, (x-linked; Intellectual developmental disorder, X-linked 1, MIM# 309530; Neurodevelopmental disorder, X-linked, with poor or absent speech and behavioral abnormalities, MI) PMID:31415821 PMID:20473311
- KMT2A: green, (monoallelic; Wiedemann-Steiner syndrome, MIM# 605130 AD)
- AJAP1: green, (monoallelic; neurodevelopmental disorder, MONDO:0700092, AJAP1-related) PMID:38985877
- TAOK1: green, (monoallelic; Developmental delay with or without intellectual impairment or behavioural abnormalities, MIM#619575; Intellectual disability) PMID:31230721
- QRICH1: green, (monoallelic; Ververi-Brady syndrome, MIM#617982) PMID:28692176 PMID:30281152
- ALG8: green, (biallelic; Congenital disorder of glycosylation, type Ih, MIM# 608104) PMID:26066342 PMID:35716054
- NDUFA11: amber, (biallelic; Mitochondrial complex I deficiency, nuclear type 14, MIM#618236) PMID:18306244 PMID:31074871
- ATP2C2: red, (monoallelic; language impairment, HP:0002463) PMID:33864365 PMID:28440294
- CRTAP: red, (biallelic; Osteogenesis imperfecta, type VII, MIM#610682)
- SLC12A9: green, (biallelic; Neurodevelopmental disorder, MONDO:0700092, SLC12A9-related) PMID:38334070
- PHGDH: green, (biallelic; Neu-Laxova syndrome 1 MIM#256520; Phosphoglycerate dehydrogenase deficiency MIM#601815) PMID:37347880
- NAGA: green, (biallelic; Kanzaki disease, MIM# 609242; Schindler disease, type I and type II 609241) PMID:11313741 PMID:31468281
- MGAT2: green, (biallelic; Congenital disorder of glycosylation, type IIa, MIM# 212066; MGAT2-CDG, MONDO:0008908) PMID:8808595 PMID:11228641
- PIGU: amber, (biallelic; Glycosylphosphatidylinositol biosynthesis defect 21; OMIM #618590)
- XIST (X inactive specific transcript): red, (unknown)
- RNF113A: green, (x-linked; ?Trichothiodystrophy 5, nonphotosensitive; OMIM #300953) PMID:31793730
- ETFDH: green, (biallelic; Glutaric acidemia IIC, MIM#231680)
- QDPR: green, (biallelic; Hyperphenylalaninemia, BH4-deficient, C, MIM# 261630) PMID:11153907
- KCNJ10: green, (biallelic; SESAME syndrome, MIM# 612780) PMID:19289823 PMID:19420365
- GNB2: green, (monoallelic; Neurodevelopmental disorder with hypotonia and dysmorphic facies, MIM#	619503) PMID:31698099 PMID:33971351
- HGSNAT: green, (biallelic; Mucopolysaccharidosis type IIIC (Sanfilippo C), MIM# 252930; MONDO:0009657) PMID:19479962 PMID:31228227
- MAU2 (MAU2 sister chromatid cohesion factor): green, (monoallelic; Cornelia de Lange syndrome 7, MIM# 621570) PMID:41332805 PMID:37962004
- HNRNPH1: green, (monoallelic; Neurodevelopmental disorder with craniofacial dysmorphism and skeletal defects, MIM# 620083) PMID:29938792
- PRRX1: red, (unknown; Agnathia-otocephaly complex, MIM#202650)
- TAF6: green, (biallelic; Alazami-Yuan syndrome, MIM# 617126) PMID:25558065 PMID:25574841
- GNE: green, (monoallelic; Sialuria, MIM#269921)
- MYO7A: red, (both monoallelic and biallelic; Deafness, autosomal dominant 11, OMIM #601317; Deafness, autosomal recessive 2, OMIM #600060)
- GTF2I: green, (monoallelic; Neurodevelopmental disorder MONDO:0700092, GTF2I-related) PMID:40962490
- CEP63: amber, (biallelic; Seckel syndrome 6, MIM#614728) PMID:21983783 PMID:26158450
- ATM: amber, (unknown; Ataxia-telangiectasia, MIM#208900)
- CFH: red, (both monoallelic and biallelic; Complement factor H deficiency, MIM#609814)
- DIAPH1: green, (biallelic; Progressive microcephaly-seizures-cortical blindness-developmental delay syndrome, MONDO:0014714)
- KCNB1: green, (monoallelic; Epileptic encephalopathy, early infantile, 26, MIM# 616056) PMID:31600826 PMID:31513310
- SLC25A13: red, (biallelic; Citrullinemia, type II, neonatal-onset, MIM#605814)
- RIN2: red, (biallelic; Macrocephaly, alopecia, cutis laxa, and scoliosis, MIM#613075)
- SARS2: green, (biallelic; Hyperuricemia, pulmonary hypertension, renal failure, and alkalosis, MIM#613845) PMID:21255763 PMID:24034276
- EXT2: green, (biallelic; Seizures, scoliosis, and macrocephaly syndrome, MIM#616682) PMID:30288735 PMID:30075207
- RNU6ATAC (RNA, U6atac small nuclear): green, (biallelic; Mendez-Johnson immunoneurologic syndrome, MIM# 621585) PMID:41808409 PMID:40975062
- ZSWIM6: green, (monoallelic; Neurodevelopmental disorder with movement abnormalities, abnormal gait, and autistic features, MIM#617865) PMID:29198722
- EED: green, (monoallelic; Cohen-Gibson syndrome, MIM# 617561) PMID:25787343 PMID:27193220
- CHMP1A: green, (biallelic; Pontocerebellar hypoplasia, type 8, MIM# 614961) PMID:23023333
- FEZF2: green, (monoallelic; neurodevelopmental disorder MONDO:0700092, FEZF2-related) PMID:38425142
- SUOX: green, (biallelic; isolated sulfite oxidase deficiency MONDO:0010089) PMID:28933809
- AVPR1A: red, (monoallelic; autism spectrum disorder MONDO:0005258)
- SLC25A19: red, (biallelic; Microcephaly, Amish type, MIM#607196; Thiamine metabolism dysfunction syndrome 4 (progressive polyneuropathy type), MIM#613710) PMID:31506564 PMID:31295743
- B9D2: green, (biallelic; Joubert syndrome 34, MIM#614175; Meckel syndrome 10, MIM#614175) PMID:26092869 PMID:21763481
- RIT1 (Ras like without CAAX 1): green, (monoallelic; Noonan syndrome 8, MIM# 615355) PMID:23791108 PMID:25124994
- COX10: green, (biallelic; Mitochondrial complex IV deficiency, nuclear type 3, MIM# 619046) PMID:10767350 PMID:12928484
- GATA1: red, (x-linked)
- MPDZ: green, (biallelic; Hydrocephalus, congenital, 2, with or without brain or eye anomalies; OMIM #615219) PMID:23240096
- RPL10: green, (x-linked; Mental retardation, X-linked, syndromic, 35 (MIM#300998)) PMID:25316788 PMID:26290468
- INS: red, (monoallelic; Diabetes mellitus, permanent neonatal, MIM#606176)
- CTU2: green, (biallelic; Microcephaly, facial dysmorphism, renal agenesis, and ambiguous genitalia syndrome, MIM#618142) PMID:27480277 PMID:26633546
- RFX4: green, (monoallelic; RFX4-related neurodevelopmental disorder, MONDO:0700092)
- ALS2: red, (biallelic; ALS2-related motor neuron disease, MONDO:0100227)
- BICRA: green, (monoallelic; Coffin-Siris syndrome-12, MIM#619325; Developmental delay, intellectual disability, autism spectrum disorder,behavioral abnormalities, dysmorphic features) PMID:33232675
- PEX10 (peroxisomal biogenesis factor 10): green, (biallelic; Peroxisome biogenesis disorder 6A (Zellweger) MIM#614870; Peroxisome biogenesis disorder 6B MIM#614871) PMID:20301621
- SUMF1: green, (biallelic; Multiple sulfatase deficiency; OMIM #272200)
- KLLN: red, (unknown) PMID:21177507
- PCNA: amber, (biallelic; hereditary ataxia MONDO:0100309)
- CDKL5: green, (x-linked; Developmental and epileptic encephalopathy 2, MIM# 300672) PMID:19793311
- DYNC1I2: green, (biallelic; Neurodevelopmental disorder with microcephaly and structural brain anomalies	, MIM#618492) PMID:31079899
- COQ8A: green, (biallelic; coenzyme Q10 deficiency MONDO:0018151) PMID:31621627 PMID:31741144
- TMEM222: green, (biallelic; Neurodevelopmental disorder with motor and speech delay and behavioural abnormalities, MIM# 619470; Motor delay) PMID:33824500
- TIAM1: green, (biallelic; Neurodevelopmental disorder with language delay and seizures, MIM# 619908)
- TBCK: green, (biallelic; Hypotonia, infantile, with psychomotor retardation and characteristic facies 3, MIM# 616900) PMID:27040692 PMID:30103036
- NDUFA10: amber, (biallelic; Mitochondrial complex I deficiency, nuclear type 22, MIM#618243) PMID:21150889 PMID:26741492
- BLTP1: green, (biallelic; Alkuraya-Kucinskas syndrome, MIM# 617822) PMID:29290337 PMID:30906834
- GBX1: red, (monoallelic; Neurodevelopmental disorder, MONDO:0700092, GBX1-related) PMID:40519143
- CLPP: red, (biallelic; Perrault syndrome 3, MIM# 614129) PMID:23541340
- GDI1: green, (x-linked; Intellectual developmental disorder, X-linked 41 MIM#300849) PMID:28863211 PMID:22002931
- RORA: green, (monoallelic; Intellectual developmental disorder with or without epilepsy or cerebellar ataxia, MIM#618060) PMID:29656859
- RALGAPB: red, (monoallelic; Neurodevelopmental disorders, autism)
- CEP290: green, (biallelic; Joubert syndrome 5, MIM# 610188; Meckel syndrome 4, MIM# 611134) PMID:16682973 PMID:16682970
- GATAD2A: green, (monoallelic; Neurodevelopmental disorder, MONDO:0700092, GATAD2A-related) PMID:17565372
- BCOR: green, (x-linked; Microphthalmia, syndromic 2, MIM# 300166; Oculofaciocardiodental syndrome) PMID:29974297
- SLX4 (SLX4 structure-specific endonuclease subunit): red, (biallelic; Fanconi anaemia, complementation group P, MIM# 613951) PMID:21240277 PMID:21240275
- EPM2A: red, (biallelic; Epilepsy, progressive myoclonic 2A (Lafora), MIM#254780)
- MPI: red, (biallelic; Congenital disorder of glycosylation, type Ib, MIM# 602579; MPI-CDG MONDO:0011257) PMID:12414827 PMID:9585601
- RFC4: green, (biallelic; Neurodevelopmental disorder, MONDO:0700092, RFC4-related)
- PEX1: green, (biallelic; Heimler syndrome 1 MIM#234580; Peroxisome biogenesis disorder 1A (Zellweger) MIM#214100) PMID:20301621
- SLC25A4: red, (both monoallelic and biallelic; Mitochondrial DNA depletion syndrome 12A (cardiomyopathic type) AD, MIM#617184; Mitochondrial DNA depletion syndrome 12B (cardiomyopathic type) AR, MIM#615418)
- XPO7: amber, (monoallelic; Neurodevelopmental disorder, MONDO:0700092, XPO7-related)
- ANKRD17: green, (monoallelic; Chopra-Amiel-Gordan syndrome, MIM# 619504; Intellectual disability) PMID:33909992
- MID2: red, (x-linked; ?Mental retardation, X-linked 101; OMIM#300928)
- OTUD5: green, (x-linked; Multiple congenital anomalies-neurodevelopmental syndrome, X-linked, MIM# 301056) PMID:33523931
- UPF3B (UPF3B regulator of nonsense mediated mRNA decay): green, (x-linked; Mental retardation, X-linked, syndromic 14, MIM# 300676) PMID:19377476 PMID:17704778
- CAPZA2: green, (monoallelic; Neurodevelopmental disorder, MONDO:0700092, CAPZA2-related) PMID:32338762 PMID:32338762
- MTSS2: green, (monoallelic; Intellectual developmental disorder with ocular anomalies and distinctive facial features	MIM#620086) PMID:39890443
- ARNT2: amber, (biallelic; Webb-Dattani syndrome 615926) PMID:24022475
- ZNHIT3 (zinc finger HIT-type containing 3): green, (biallelic; PEHO syndrome, MIM# 260565) PMID:28335020 PMID:28335020
- ASXL2: green, (monoallelic; Shashi-Pena syndrome, MIM# 617190) PMID:27693232 PMID:33751773
- ADCY5: amber, (biallelic; Neurodevelopmental disorder with hyperkinetic movements and dyskinesia (NEDHYD), MIM#619651) PMID:22782511 PMID:24700542
- CTSF (cathepsin F): red, (biallelic; Ceroid lipofuscinosis, neuronal, 13, Kufs type, MIM#615362)
- INTS6: green, (monoallelic; Intellectual developmental disorder, autosomal dominant 78, MIM# 621627)
- METTL23: green, (biallelic; Mental retardation, autosomal recessive 44; OMIM#615942) PMID:24626631
- TIMM8A: red, (x-linked; Mohr-Tranebjaerg syndrome; OMIM #304700)
- MYCBP2: red, (monoallelic; Neurodevelopmental disorder, MONDO:0700092, MYCBP2-related; corpus callosum abnormalities)
- ATP8B2: amber, (monoallelic; Neurodevelopmental disorder MONDO:0700092, ATP8B2-related) PMID:39219493
- ALG12: green, (biallelic; Congenital disorder of glycosylation, type Ig, MIM# 607143) PMID:31481313
- SCO1: red, (biallelic; Mitochondrial complex IV deficiency, nuclear type 4, MIM# 619048) PMID:11013136 PMID:19295170
- MAF: green, (monoallelic; Ayme-Gripp syndrome (MIM#601088)) PMID:30160832 PMID:34643041
- ADA2: red, (biallelic; Vasculitis, autoinflammation, immunodeficiency, and hematologic defects syndrome, MIM#615688)
- PDHB: green, (biallelic; Pyruvate dehydrogenase E1-beta deficiency, MIM#614111) PMID:15138885 PMID:26014431
- SLC1A4: green, (biallelic; Spastic tetraplegia, thin corpus callosum, and progressive microcephaly, MIM#	616657; MONDO:0014725) PMID:29989513 PMID:27193218
- DDC: green, (biallelic) PMID:37824694
- EPB41L3: green, (biallelic; neurodevelopmental disorder with seizures, hypotonia, and brain imaging abnormalities MONDO:0030063) PMID:39292993
- YY1: green, (monoallelic; Gabriele-de Vries syndrome, OMIM #617557) PMID:28575647
- CASK: green, (x-linked; FG syndrome 4 MIM#300422; Intellectual developmental disorder and microcephaly with pontine and cerebellar hypoplasia MIM#300749) PMID:24278995
- ALX4 (ALX homeobox 4): amber, (biallelic; Frontonasal dysplasia 2, MIM# 613451) PMID:19409524
- DOT1L: green, (monoallelic; Nil-Deshwan neurodevelopmental syndrome, MIM# 621265) PMID:37827158
- AGTPBP1: green, (biallelic; Neurodegeneration, childhood-onset, with cerebellar atrophy, MONDO:0032650)
- CLCN2: amber, (biallelic; Leukoencephalopathy with ataxia, MIM#615651) PMID:23707145
- PIP5K1B: red, (unknown)
- EIF3B: green, (monoallelic; Syndromic disease (MONDO:0002254), EIF3B-related) PMID:41033306
- CENATAC: amber, (biallelic; Mosaic variegated aneuploidy syndrome 4 (MIM#620153)) PMID:34009673
- EEF1D: green, (biallelic; Neurodevelopmental disorder MONDO:0700092, EEF1D-related) PMID:38083972 PMID:36576126
- PTPN4: green, (monoallelic; Neurodevelopmental disorder, MONDO:0700092, PTPN4-related) PMID:17953619 PMID:25424712
- PIGO: green, (biallelic; Hyperphosphatasia with mental retardation syndrome 2, MIM# 614749, MONDO:0013882) PMID:22683086 PMID:31698102
- ACO2: green, (biallelic; Infantile cerebellar-retinal degeneration, MIM#614559) PMID:22405087 PMID:25351951
- PREPL: red, (biallelic; Myasthenic syndrome, congenital, 22, MIM#616224) PMID:28726805
- SOST: red, (both monoallelic and biallelic; Craniodiaphyseal dysplasia, autosomal dominant, OMIM #122860; Sclerosteosis 1 , OMIM #269500)
- CHD8: green, (monoallelic; {Autism, susceptibility to, 18} 615032; Neurodevelopmental disorder, MONDO:0700092, CHD8-associated) PMID:31980904
- TMCO1: green, (biallelic; Craniofacial dysmorphism, skeletal anomalies, and impaired intellectual development 1, MIM#	213980; cerebrofaciothoracic dysplasia MONDO:0008952) PMID:1204988 PMID:1640432
- SLC44A1: red, (biallelic; progressive ataxia; tremor) PMID:31855247
- CHD4: green, (monoallelic; Sifrim-Hitz-Weiss syndrome, MIM 617159) PMID:31388190
- PIGH: green, (biallelic; Glycosylphosphatidylinositol biosynthesis defect 17, MIM#618010) PMID:29573052 PMID:29603516
- DENND5B: green, (monoallelic; Neurodevelopmental disorder with white matter anomalies, MONDO:0700092, DENND5B-related)
- NFU1: green, (biallelic; Multiple mitochondrial dysfunctions syndrome 1, MIM# 605711) PMID:21944046 PMID:22077971
- PBX1: green, (monoallelic; Congenital anomalies of kidney and urinary tract syndrome with or without hearing loss, abnormal ears, or developmental delay, OMIM #617641)
- PDP1: green, (biallelic; Pyruvate dehydrogenase phosphatase deficiency, MIM#608782) PMID:19184109 PMID:15855260
- CDC42BPB: green, (monoallelic; Chilton-Okur-Chung neurodevelopmental syndrome, MIM# 619841) PMID:32031333
- CLASP1: red, (biallelic; neurodevelopmental disorder MONDO:0700092, CLASP1-related) PMID:39040917
- MAGT1: red, (x-linked; X-linked intellectual disability MONDO:0100284; Congenital disorder of glycosylation, type Icc, OMIM #301031)
- NUDT2: green, (biallelic; Intellectual developmental disorder with or without peripheral neuropathy MIM#619844) PMID:27431290 PMID:30059600
- TAT: green, (biallelic; tyrosinemia type II MONDO:0010160) PMID:28255985
- KCNK3: amber, (monoallelic; Neurodevelopmental disorder, MONDO:0700092, KCNK3-related) PMID:33057194
- PIK3CA: green, (monoallelic; PIK3CA-related overgrowth spectrum MONDO:1040002) PMID:23946963
- AIMP1: green, (biallelic; Intellectual disability; Leukodystrophy, hypomyelinating, 3, MIM# 260600) PMID:26173967 PMID:21092922
- SV2A: amber, (both monoallelic and biallelic (but biallelic mutations cause a more severe disease form); Neurodevelopmental disorder, MONDO:0700092, SV2A-related; Developmental and epileptic encephalopathy 113, MIM# 620772) PMID:37985816 PMID:36350923
- KDM4B: green, (monoallelic; Intellectual developmental disorder, autosomal dominant 65, MIM# 619320; Global developmental delay, intellectual disability and neuroanatomical defects)
- SARS1: green, (biallelic; neurodevelopmental disorder MONDO#070009, SARS1-related) PMID:28236339 PMID:34570399
- AR (androgen receptor): red, (x-linked; Spinal and bulbar muscular atrophy of Kennedy, MIM# 313200)
- BCKDHB: green, (biallelic; maple syrup urine disease type 1B MONDO:0023692) PMID:7672509 PMID:11509994
- MYH3: red, (both monoallelic and biallelic; Arthrogryposis, distal, type 2A (Freeman-Sheldon), OMIM #193700; Arthrogryposis, distal, type 2B3 (Sheldon-Hall), OMIM #618436)
- KCNC1: green, (monoallelic; Intellectual disability; Movement disorders) PMID:28145425 PMID:31353862
- ZNF668: amber, (biallelic; Neurodevelopmental disorder with poor growth, large ears, and dysmorphic facies, MIM# 620194) PMID:34313816 PMID:26633546
- TFAP2B (transcription factor AP-2 beta): red, (monoallelic; Char syndrome, OMIM #169100; Patent ductus arteriosus 2, OMIM #617035)
- RFX3: green, (monoallelic; RFX3-related neurodevelopmental disorder MONDO:0700092)
- CHST14: amber, (biallelic; Ehlers-Danlos syndrome, musculocontractural type 1, MIM#601776) PMID:25703627
- DARS2: green, (biallelic; Leukoencephalopathy with brain stem and spinal cord involvement and lactate elevation, MIM# 611105) PMID:17384640 PMID:21815884
- DPP10: red, (unknown) PMID:28670437
- BHLHE22: green, (both monoallelic and biallelic; Neurodevelopmental disorder, MONDO:0700092, BHLHE22-related) PMID:39502664
- CUBN: red, (biallelic; Megaloblastic anemia-1, Finnish type, MIM#261100; Proteinuria)
- ADGRG6: red, (biallelic; Lethal congenital contracture syndrome 9; OMIM #616503)
- NANS: green, (biallelic; Spondyloepimetaphyseal dysplasia, Camera-Genevieve type - MIM#610442) PMID:8152878 PMID:15726110
- CDK16: green, (x-linked; Neurodevelopmental disorder (MONDO#0700092) CDK16-related) PMID:25644381 PMID:36323681
- TIMM50: green, (biallelic; 3-methylglutaconic aciduria, type IX, MIM#617698) PMID:27573165 PMID:30190335
- MRPS34: green, (biallelic; Combined oxidative phosphorylation deficiency 32, MIM#	617664) PMID:28777931
- TMEM165: green, (biallelic; Congenital disorder of glycosylation, type IIk, MIM# 614727; TMEM165-CDG, MONDO:0013870) PMID:22683087 PMID:28323990
- CUX2: green, (monoallelic; Epileptic encephalopathy, early infantile, 67, MIM#618141) PMID:29630738 PMID:29795476
- MADD (MAP kinase activating death domain): green, (biallelic; DEEAH syndrome, MIM#619004 (Developmental Delay With Endocrine, Exocrine, Autonomic, and Hematologic Abnormalities); Neurodevelopmental disorder with dysmorphic) PMID:28940097 PMID:29302074
- PLEKHG2: amber, (biallelic; Leukodystrophy and acquired microcephaly with or without dystonia, 616763) PMID:26539891 PMID:24001768
- DDX1: amber, (monoallelic; Neurodevelopmental disorder, MONDO:0700092, DDX1-related)
- MEGF8: green, (biallelic; Carpenter syndrome 2; OMIM #614976) PMID:3993675
- PDE1B: green, (biallelic; Complex neurodevelopmental disorder with motor features, MONDO:0100516, PDE1B-related) PMID:40492975
- KARS1: green, (biallelic; Leukoencephalopathy with or without deafness (LEPID), MIM#619147; Combined mitochondrial oxidative phosphorylation deficiency) PMID:26741492 PMID:31618474
- SLC5A6: green, (biallelic; Developmental delay; epilepsy) PMID:31754459 PMID:27904971
- TMEM184B: green, (monoallelic; Neurodevelopmental disorder (MONDO:0700092), TMEM184B-related) PMID:39006436
- TMEM163: green, (monoallelic; Hypomyelinating leukodystrophy, MONDO:0019046)
- CHD2: green, (monoallelic; Developmental and epileptic encephalopathy 94, MIM# 615369) PMID:26677509
- ATP6V1A: green, (both monoallelic and biallelic; Epileptic encephalopathy, infantile or early childhood, 3 618012; Cutis laxa, autosomal recessive, type IID 617403) PMID:29668857 PMID:28065471
- PDS5A: green, (monoallelic; complex neurodevelopmental disorder, MONDO:0100038, PDS5A -related) PMID:30158690 PMID:41810376
- TWNK: red, (both monoallelic and biallelic; Mitochondrial DNA depletion syndrome 7 (hepatocerebral type), OMIM #271245; Perrault syndrome 5, OMIM #616138)
- SLC35A2: green, (x-linked; Congenital disorder of glycosylation, type IIm (MIM #300896) 30817854; Mild malformation of cortical development with oligodendroglial hyperplasia in epilepsy () PMID:23561849 PMID:24115232
- SHANK2: green, (monoallelic; Autism, susceptibility to, 17, MIM#613436; complex neurodevelopmental disorder MONDO:0100038) PMID:20473310 PMID:22346768
- ADGRL1: green, (monoallelic; Developmental delay, behavioral abnormalities, and neuropsychiatric disorders, MIM# 620065)
- ATP9A: green, (both monoallelic and biallelic; Neurodevelopmental disorder with poor growth and behavioural abnormalities, MIM# 620242) PMID:34379057 PMID:34764295
- CLIP2: red, (monoallelic; Intellectual disability) PMID:22608712
- DLK1 (delta like non-canonical Notch ligand 1): red, (monoallelic; central precocious puberty) PMID:30462238
- CACNG2: red, (monoallelic; Mental retardation, autosomal dominant 10, MIM#614256) PMID:21376300
- PPP1R12A: green, (monoallelic; Genitourinary and/or/brain malformation syndrome MIM#618820) PMID:31883643
- MAOA: green, (x-linked; Brunner syndrome, MIM# 300615) PMID:25807999 PMID:24169519
- ATP6AP2: green, (x-linked; Congenital disorder of glycosylation, type IIr MIM#301045 Intellectual developmental disorder, X-linked, syndromic, Hedera type MIM#300423)
- MNX1 (motor neuron and pancreas homeobox 1): red, (monoallelic; Currarino syndrome; OMIM #176450)
- NLGN4X: green, (x-linked; Mental retardation, X-linked, MIM# 300495) PMID:16648374 PMID:28263302
- YBX3: red, (monoallelic; Neurodevelopmental disorder, MONDO:0700092) PMID:39423228 PMID:38260399
- KCNN2: green, (monoallelic; Neurodevelopmental disorder with or without variable movement or behavioural abnormalities, MIM#619725) PMID:33242881
- MCCC2: amber, (biallelic; 3-Methylcrotonyl-CoA carboxylase 2 deficiency (MIM#210210)) PMID:34899149
- FASTKD2: green, (biallelic; Mitochondrial complex IV deficiency, MIM#220110) PMID:18771761 PMID:28499982
- PMPCB: green, (biallelic; Multiple mitochondrial dysfunctions syndrome 6, MIM#	617954) PMID:29576218
- ASAH1: green, (biallelic; Farber lipogranulomatosis MIM #228000) PMID:32875576
- ANKRD31: red, (monoallelic; Neurodevelopmental disorder, MONDO:0700092, ANKRD31-related) PMID:27541642
- BCORL1: amber, (x-linked; Shukla-Vernon syndrome, MIM#301029) PMID:24123876 PMID:30941876
- SUFU: green, (both monoallelic and biallelic; Joubert syndrome 32, MIM#617757; Neurodevelopmental disorder, MONDO:0700092, SUFU-related) PMID:28965847 PMID:33024317
- GFER: green, (biallelic; Myopathy, mitochondrial progressive, with congenital cataract, hearing loss, and developmental delay (MIM #613076)) PMID:28155230
- STAG2: green, (x-linked; Mullegama-Klein-Martinez syndrome, MIM#301022) PMID:30765867 PMID:28296084
- DAGLA: green, (monoallelic; Neuroocular syndrome 2, paroxysmal type, MIM# 168885) PMID:35737950
- DPM2: green, (biallelic; Congenital disorder of glycosylation, type Iu, MIM#615042) PMID:23109149
- PTPN1: green, (monoallelic; Type 1 interferonopathy of childhood, MONDO:0957408, PTPN1-related) PMID:39986310
- MORF4L1: red, (biallelic; Neurodevelopmental disorder, MONDO:0700092, MORF4L1-related) PMID:42457791
- LETM1: green, (biallelic; Childhood-onset neurodegeneration with multisystem involvement due to mitochondrial dysfunction (CONDMIM), MIM#620089) PMID:36055214
- MAN2B1: green, (biallelic; Mannosidosis, alpha-, types I and II, MIM# 248500; MONDO:0009561)
- KCNJ4: green, (monoallelic; Neurodevelopmental disorder, MONDO:0700092, KCNJ4-related) PMID:41830586
- SCAPER: green, (biallelic; Intellectual developmental disorder and retinitis pigmentosa; OMIM #618195) PMID:31069901
- FSD1L: green, (biallelic; Neurodevelopmental disorder with seizures, spastic tetraparesis, and vision impairment, MIM# 621643) PMID:41720098
- CDK8: green, (monoallelic; Intellectual disability; dysmorphism) PMID:30905399
- COA3: red, (biallelic; Mitochondrial complex IV deficiency, nuclear type 14, MIM# 619058) PMID:25604084
- AP4E1: green, (biallelic; Spastic paraplegia 51, autosomal recessive, MIM# 613744) PMID:20972249 PMID:21620353
- ASL: green, (biallelic; Argininosuccinic aciduria, MIM#207900)
- VPS11: green, (biallelic; Leukodystrophy, hypomyelinating, 12, MIM#616683) PMID:27120463 PMID:26307567
- TMEM70: green, (biallelic; Mitochondrial complex V (ATP synthase) deficiency, nuclear type 2, MIM# 614052) PMID:18953340
- SLC39A8: green, (biallelic; Congenital disorder of glycosylation, type IIn , MIM#616721) PMID:26637978 PMID:26637979
- AASS: amber, (biallelic; Hyperlysinemia, MIM# 238700) PMID:23570448
- WNT5A: green, (monoallelic; Robinow syndrome, autosomal dominant 1; OMIM# 180700)
- PRRT2: amber, (both monoallelic and biallelic; Convulsions, familial infantile, with paroxysmal choreoathetosis, MIM# 602066; Episodic kinesigenic dyskinesia 1, MIM# 128200) PMID:23352743 PMID:25595153
- VARS2: green, (biallelic; Combined oxidative phosphorylation deficiency 20; OMIM #615917) PMID:25058219
- BCKDHA: green, (biallelic; maple syrup urine disease type 1A MONDO:0023691) PMID:7883996 PMID:7672509
- C18orf32: red, (biallelic; Neurodevelopmental disorder (MONDO:0700092), C18orf32-related)
- HOXD10: red, (monoallelic; Vertical talus, congenital, MIM#192950)
- ATP6V1B2: green, (monoallelic; Zimmermann-Laband syndrome 2, MIM# 616455)
- TOE1: green, (biallelic; Pontocerebellar hypoplasia, type 7, MIM# 614969) PMID:28092684
- ATP11A: amber, (monoallelic; Leukodystrophy, hypomyelinating, 24 , MIM# 619851)
- HEPACAM (hepatic and glial cell adhesion molecule): green, (both monoallelic and biallelic (but biallelic mutations cause a more severe disease form); Megalencephalic leukoencephalopathy with subcortical cysts 2A MONDO:0013490; Megalencephalic leukoencephalopathy with subcortical cysts 2B, remitting, with or w) PMID:21419380 PMID:24202401
- BRAT1: green, (biallelic; Neurodevelopmental disorder with cerebellar atrophy and with or without seizures, MIM#618056) PMID:26483087 PMID:26494257
- TEFM: green, (biallelic; Combined oxidative phosphorylation deficiency 58, MIM# 620451) PMID:36823193
- KCNJ1: amber, (biallelic; Bartter syndrome, type 2, MIM#241200)
- WDR5: green, (monoallelic; Neurodevelopmental disorder MONDO:0700092, WDR5-related) PMID:36408368
- CRIPT: green, (biallelic; Short stature with microcephaly and distinctive facies (MIM#615789) : Rothmund-Thomson syndrome MONDO:0010002)
- PIDD1: green, (biallelic; Intellectual developmental disorder, autosomal recessive 75, with neuropsychiatric features and variant lissencephaly, MIM# 619827) PMID:28397838 PMID:29302074
- PCBP2: green, (monoallelic; neurodevelopmental disorder MONDO:0700092, PCBP2-related) PMID:38965372
